Organism: Homo sapiens
Source: Harmonizome dataset PFOCR Pathway Figure Associations 2024
Set type: pathway
Association: protein-pathway associations extracted from figures in published literature
Measurement: association by literature curation

Genes (8):
- AMBRA1 (autophagy and beclin 1 regulator 1)
- ATG13 (autophagy related 13)
- MTOR (mechanistic target of rapamycin kinase)
- PML (PML nuclear body scaffold)
- PTEN (phosphatase and tensin homolog)
- TSC1 (TSC complex subunit 1)
- TSC2 (TSC complex subunit 2)
- UVRAG (UV radiation resistance associated)

Set: PMC3230308__F1
Autophagy pathway and relationship to mTOR signaling (Pathway Figure Optical Character Recognition, )
Study: PMC3230308
Link: https://pfocr.wikipathways.org/figures/PMC3230308__F1.html
